GOBP_REGULATION_OF_TRANSLATION_IN_RESPONSE_TO_ENDOPLASMIC_RETICULUM_STRESS
Mus musculus, MSigDB 2026.2.Mm, GO biological process

regulation of translation in response to endoplasmic reticulum stress

Exact source: GO:0036490

Members (11):
Tmed2, Nck2, Ddx3x, Dnajc3, Ppp1r15a, Map3k20, Sesn2, Nck1, Eif2s1, Eif4g1, Eif2ak3
